TG(24:1(15Z)/20:3n6/22:5(7Z,10Z,13Z,16Z,19Z))
Homo sapiens, Harmonizome dataset HMDB Metabolites of Enzymes

Link: http://www.hmdb.ca/metabolites/HMDB52218
Set type: metabolite
Association: protein-metabolite associations by manual literature curation
Measurement: association by literature curation

Genes (34):
- APOA1 (apolipoprotein A1)
- APOA4 (apolipoprotein A4)
- APOA5 (apolipoprotein A5)
- APOB (apolipoprotein B)
- APOC3 (apolipoprotein C3)
- APOE (apolipoprotein E)
- CD36 (CD36 molecule (CD36 blood group))
- CEL (carboxyl ester lipase)
- CES1 (carboxylesterase 1)
- CETP (cholesteryl ester transfer protein)
- CPT1A (carnitine palmitoyltransferase 1A)
- CPT1B (carnitine palmitoyltransferase 1B)
- CPT2 (carnitine palmitoyltransferase 2)
- DGAT1 (diacylglycerol O-acyltransferase 1)
- DGAT2 (diacylglycerol O-acyltransferase 2)
- LIPA (lipase A, lysosomal acid type)
- LIPC (lipase C, hepatic type)
- LIPE (lipase E, hormone sensitive type)
- LIPF (lipase F, gastric type)
- LIPG (lipase G, endothelial type)
- LPL (lipoprotein lipase)
- MGLL (monoglyceride lipase)
- MOGAT1 (monoacylglycerol O-acyltransferase 1)
- MOGAT2 (monoacylglycerol O-acyltransferase 2)
- MOGAT3 (monoacylglycerol O-acyltransferase 3)
- MTTP (microsomal triglyceride transfer protein)
- P4HB (prolyl 4-hydroxylase subunit beta)
- PLB1 (phospholipase B1)
- PNLIP (pancreatic lipase)
- PNLIPRP1 (pancreatic lipase related protein 1)
- PNLIPRP2 (pancreatic lipase related protein 2 (gene/pseudogene))
- PNPLA3 (patatin like domain 3, 1-acylglycerol-3-phosphate O-acyltransferase)
- PNPLA4 (patatin like domain 4, phospholipase and triacylglycerol lipase)
- SLC27A1 (solute carrier family 27 member 1)
